GO term: outer mitochondrial membrane organization
Species: Schizosaccharomyces pombe
Database: Gene Ontology annotations
Description: A process that is carried out at the cellular level which results in the assembly, arrangement of constituent parts, or disassembly of the mitochondrial outer membrane.
Identifier: GO:0007008
Synonyms: outer mitochondrial membrane organisation
Parent terms: is a mitochondrial membrane organization
Child terms with annotated genes: protein insertion into mitochondrial outer membrane (18); mitochondrial outer membrane translocase complex assembly (4); mitochondrial outer membrane fusion (2)
Aspect: biological process
Evidence codes: IEA electronic annotation; IMP mutant phenotype

Genes annotated directly (1):
- emr1 (ermes regulator Emr1): involved in, IMP PMID:33483504; IEA

Further genes annotated to more specific terms (20):
fzo1 mdm10 mdm12 mim1 mim2 mmm1 mtx1 mtx2 sam50 SPOM_SPAC4H3.01 SPOM_SPBC3E7.11C tim10 tim9 tom20 tom40 tom5 tom6 tom7 tom70 ugo1
